# KLF4-18358816-MESC-mouse

Organism: Mus musculus (genes given as human orthologs)
Source: Harmonizome dataset ChEA Transcription Factor Binding Site Profiles
Set type: transcription factor binding site profile
Association: gene-transcription factor binding site profile associations from low-throughput or high-throughput transcription factor functional studies
Measurement: association by data aggregation

Genes (1604):
CMTM1, DNLZ, ECH1, SHCBP1L, CLN3, ACKR5, C2CD2L, GNB2, PPP1R10, ABCB8, TCP11, TRADD, OXCT1, HTR5BP, IFITM2, TCF19, RPRM, ID2, ASCL2, DPYS, H3C1, TOMM40L, HMGA2, ABT1, KYAT1,
TRIM8, RB1CC1, SLC39A14, LPAR6, CKB, KAT2A, MYO1B, KANSL2, GTF2I, FOXD3, RCN1, B4GALT3, SUMO2, NDC1, PFKP, CHST10, WDFY3, SLC26A2, ADH5, ZNF512, HNF1B, PLEKHG3, EIF1, DEF6, SORCS2,
EMILIN1, HEXIM1, AMBRA1, ESCO2, SCN4B, COBL, MINDY1, NUP160, DLL4, SPRY2, CDK5, COMT, ARHGAP28, ZSWIM9, ARHGAP30, PKM, ANO6, TMEM40, KAT14, RBM3, KIF2C, MIB2, CIPC, ENO3, PAFAH2,
HAGH, ZNF655, TRPM4, ADD1, NOLC1, PHYKPL, C6orf89, TSPAN9, MOB4, PTBP1, BTG2, H2BC8, TNFSF13, GGA2, ZC3HAV1, VAT1, ZCCHC7, NEDD8, DCTN2, RHEB, STMN2, CD151, GRIN2A, KLF5, PIRT,
H4C16, H1-3, KCTD18, MFSD1, ANXA2, MAP2, FOXF1, SLC10A7, APOC1, DNAJC21, NOXO1, ZIC5, TMEM37, TK2, SLC75A1, EFNA5, LGTN, RAD23A, DYNC1I2, NQO1, ANKRD10, TLCD3A, EIF1AX, MGAT3, MTBP,
AK1, GLCCI1, RPL31, TIMM13, TPM4, NPHS1, ISLR2, H2AJ, BCAT2, DCTD, C6orf62, EOMES, GPD1L, LOX, IRF2BPL, NVL, GARS1, ABHD11, LZTS2, SEC13, IFI30, PGCKA1, AKAP19, DOHH, DYNLL1,
HSF4, H3C8, FBLN1, NUTF2, CENPL, EAPP, HOXB4, TRIM7, SLC35F2, SDHC, SIX2, TLNRD1, RPL7A, TRIM25, ACTN1, CCN1, KLF13, IFT140, IGSF9, CST3, TJP3, CAPN5, C1orf115, ATG101, RAB3D,
SUGP2, MPZL1, OPLAH, SIAH1, RASGRP2, PLTP, ZBTB44, CAMK2B, RPL23, TBC1D17, GID8, MANF, SLC15A1, JAM2, CLCN6, MPC1, SLC38A4, LDB1, TCL1A, RPL13A, CLDN4, AP3B2, PHF11, ENO1, SMYD2,
ARL15, TXNIP, TNIP2, SNX1, ESYT1, PIM1, HSPA4L, PYCARD, JAK3, KIFC1, APOA2, FAAP24, DKKL1, LRRC2, RPS19, MRPS18B, HAND2, MYO5A, MAP3K21, SPRY4, TCEA3, H2BC14, HES1, AMOTL2, REEP3,
RPS26, DNAAF9, PRIMA1, SUN1, IRF9, USE1, NKX1-2, PPIB, QRICH1, COPS8, RNF10, NOL3, CNIH3, RAB20, TXNDC9, EVX2, GPA33, RACGAP1, ZFYVE28, GPRC5C, SERTAD3, PKD1L3, HOXB13, FZD10, PKD2,
ALKBH2, PLEKHF1, AJUBA, NUP88, TLE2, ARHGEF18, SARS2, CMKLR2, SRD5A3, CCDC25, TBC1D19, HCFC1, IGF2BP3, ZNF367, TCP11L2, CASP8AP2, INCA1, LRPPRC, SNAPC2, GMPR2, LSM4, OIP5, ATF3, CFAP52, SKI,
MPC2, GSX1, CYP4F3, SRRM4, ZC3H12A, ETFB, PARP1, PHF23, HSPA9, PEX13, CAMK1D, CAPN2, FBXL8, PRMT2, IDH1, PNKP, SATB2, LRRN2, NECTIN1, NCK1, ASXL1, CCL27, FXYD4, SLC25A1, DIS3L2,
ANXA7, EPB41L1, NLRP3, GNA13, ZNF616, PCNA, CDC42EP2, IRF5, PARP16, GSK3B, JAKMIP1, DDX5, KCNC2, OCEL1, TRIM46, CENPT, LIMK1, PSEN2, SLC38A2, EXOC3L1, NUPR1, STK40, SERTAD2, NFATC2, LTK,
STMN3, COL4A1, MAP6, SLC19A3, NPR3, SCD, AIMP2, FAHD1, NOTCH1, SPRED1, TCTA, PGAM2, ZFP36L2, CBX1, FCHO2, CAPNS1, H2BC3, PCP2, ZNF687, AGPAT5, ATG9B, OGA, RRM2B, EN2, TEAD2,
ZBTB40, IER2, SPTY2D1, INTS3, ATP2A3, HPS3, EPB41L5, BOLA2, CHAF1A, OPN3, ACOT9, TLX2, PEX12, YWHAH, TMEM97, H4C8, MAP3K1, KATNB1, SH3BGRL2, UNG, UBC, SRP54, B3GALT6, OTX2, E4F1,
JARID2, ANXA5, SLC35F5, GLTP, TICRR, TSPO, ORMDL2, DBF4, DPYSL2, DDAH2, U2SURP, VCPIP1, PEX3, ACTR6, PTPRS, GNAI3, PHYHD1, EPHB3, TMEM65, TCOF1, LIN28A, FIRRM, PRR13, EMC10, H2AX,
PDGFA, RPL10, CCHCR1, CABP1, FYRD1, RAP2A, UBE2O, MAD1L1, SAE1, TMEM74, HSP90AA1, CFDP1, HNRNPUL1, COQ5, ELF3, CDC7, NEK2, ESRP2, MOS, SHF, SGTB, NHERF1, CDCA5, ABI3, SLC25A19,
MPIG6B, BCAR3, TAPBP, APOE, LIG1, B4GALNT4, PPDPF, ANAPC13, KRTCAP2, BABAM2, ZSCAN10, FAM161A, CEP95, ECT2, CABLES2, ZFP36, SSNA1, SLC12A8, CHMP2A, CIC, TERF1, RPAIN, TMEM177, SLC6A1, ZP3,
KLHL18, RHBDD2, TCEANC, UGT1A1, KAT7, DERL2, FKBP5, CLDN14, HOXB7, FARP2, ACVR2B, GLUL, H3C10, ADRB1, CLPB, MAD2L2, KIF20A, HINFP, ZNF251, MTNR1A, GFER, MALL, MICU2, CD9, SDF4,
TIAM1, EXOSC5, CYP2S1, OSR2, RDX, TUBB2A, TLCD1, SLC44A4, ZNF274, OGFOD1, BLOC1S1, DSE, ANKRD13A, RGS19, CARHSP1, NDRG1, ZNHIT3, SLC7A5, USP21, NUCKS1, DALRD3, ARL8A, DSCC1, METTL1, ST6GALNAC6,
TTC39B, HRK, BDNF, TSPAN4, DYRK3, PLCD1, NIF3L1, GTF2A1, CDC42EP3, CDKN1B, CSNK1G1, EGR1, GABARAPL2, HEXB, SENP5, GABARAP, JADE2, PTGES2, MESD, MAP7, YBX1, HNRNPDL, SFRP1, CATSPERZ, GMNN,
PIPOX, ARNT, STMN1, H3C4, MED11, EMP2, SPINT1, MYBL2, CHST3, TBL1X, PORCN, RAD9A, MRPL49, XRN2, HNRNPA1, PLEC, ARMC5, CLNS1A, GPR84, STRM, HELZ, CUL7, CACNA1A, CR1L, CD80,
LRRFIP1, HOXD9, LRSAM1, CREB3, MLLT11, H4C6, UBB, NDUFS2, KLF8, PRPH, RFTN2, BAIAP2, GCGR, MATCAP1, C6orf141, HYAL1, RWDD1, PROKR2, GCLC, HCK, AP1M1, OTUD7B, MAP1LC3B, TYMP, ATG7,
TACR2, HDAC10, MOCOS, ZMIZ1, COL4A2, ATG4D, PLA2G15, TNFAIP1, FZR1, ROR2, LRRC34, KCNH7, PPP6C, EPHX2, NKAIN3, KLHDC3, RNF14, PDE4DIP, METTL18, CNIH4, C16orf46, PYM1, AP2B1, EIF4H, RARG,
NHEJ1, NSFL1C, SLC25A25, APRT, SRC, ZNF704, TMEM63C, PCK2, CKAP2L, SUN2, MBOAT2, RNASEH2A, CD55, BMF, GATAD2A, ADPRH, ATOH1, HS3ST3B1, QTRT2, H2AC13, MSX1, PPP1R35, PRDM8, ATAT1, TMEM231,
DEPDC1B, KRT19, CSNK1A1, LRRC61, SLC25A10, SERP1, ZFP36L1, LAMTOR1, LACTB2, MSX2, CDC42BPB, INAVA, NANOG, SLC25A39, VPS37A, CTNNA1, FDXACB1, EBF1, RMND5B, CYB5R1, RPL12, DAB1, THAP11, NOCT, SALL1,
TGIF1, ACOT8, PLCD3, DGKA, PGM2, TMEM129, PLEKHG2, STK11IP, CD59, APOA1, PRKAR1B, SDHB, RGMA, DIDO1, SNUPN, HDC, XPO1, FXYD1, AGTRAP, TWF2, FRAT1, VEGFC, ITPKA, MIEN1, VWC2,
LHB, PRUNE1, HOXD10, TMC6, NKX2-2, CHTF8, DIAPH3, PNPLA2, RNF13, H3C3, ZSCAN21, ADCY4, EFNB3, MSH6, KRT8, RPA3, RIMOC1, BMP4, STXBP2, SLC44A1, EPB41L4A, SLC25A36, GFRA2, DIXDC1, GAPDH,
H2BC13, MAPKAPK3, ECHDC2, FABP5, SLC13A2, SHC1, DHX35, PLOD3, TUBA1C, PMS2, NIBAN2, NODAL, RBM14, C8orf74, NRDC, CBR3, POLD1, IPO9, GTF3C6, CMTM6, DARS2, C14orf119, ZNF799, CAVIN3, THBS2,
ADORA1, UGGT1, ADGRA2, OGT, ARAP1, MTMR9, KIF1B, CYB5B, RIF1, N4BP3, SGK1, NCAM1, BANP, AANAT, ADAT2, PLA2G6, COQ4, CDKN2C, CPSF1, GGT1, APOBR, KRT17, PPIP5K1, MARS2, WSB2,
TMEM175, SARNP, IFT20, SPHK2, AOX1, SLC8B1, PRR11, PML, CXCL16, TMEM131, ELMO1, ARL6IP1, TK1, INVS, TMBIM4, PAX6, GSTP1, SLC6A7, MAPT, MARK2, CORO1C, FLRT2, GPR152, MYBBP1A, MTCL3,
SLC3A2, SLC1A3, ITGA3, DPYSL5, KIT, ZNF503, STOML1, RPS14, IFFO2, CCT6A, NID2, HAS3, CALU, CD109, GPR139, PPM1M, CFAP263, CATSPERG, TRIM14, LYRM7, CPT1A, UBE2C, B4GALT5, PGGHG, GOT1L1,
KCNH2, H4C1, GIT2, HSD17B11, RHOF, TPD52, EIF5B, AMH, BCCIP, RAB10, NID1, PIKFYVE, DHPS, MBOAT7, CISH, PMEPA1, PDK1, XBP1, SLC52A3, MRPL38, MYL7, RPL22, TKFC, HYAL2, ITPK1,
FOXB1, LNPEP, NABP1, DNAH8, PPP1R14B, STT3B, HNRNPA2B1, SPIC, DDB1, PTMA, TUBA4A, CNST, NEK8, CBX5, ZSWIM3, BRWD1, RNASEH2B, EDRF1, STK32A, MMP14, ODR4, HSPA1A, ATF4, RUSC2, SLC6A15,
ANKRD34C, KLF9, CLPTM1, WSB1, CSRP2, LAPTM4A, CMC1, MPZ, SLC18A3, JUNB, PEBP1, RIPK1, SHISA2, PLEKHJ1, LRCH4, NLN, PDE12, CBX7, FOXRED2, TUBB4B, HSD17B14, RANBP17, ANP32A, TDH, ZFP57,
CDKL2, FUBP3, CYTH3, AGER, SLC66A3, BAK1, UTF1, RBM38, CFAP68, GAD1, SLC12A4, PTPN6, SLK, PDCL3, ZFP41, MTHFR, SURF6, WFDC2, SERINC1, TFCP2, ACP5, TRIOBP, MYCBP, PMP22, NANOS3,
ATL3, SIX3, HIC2, ZNF7, FBXO27, HSPA1L, MIS12, MORF4L1, FAM91A1, CYP20A1, TMEM41B, ARRDC5, SF3B6, PUM1, CD37, CSPG4, ASS1, SLC5A6, ESPN, CDKN1C, PAK1IP1, ARHGAP26, CSRP1, GBX2, JUP,
PUS10, EPHA4, ROBO4, LETM2, LRATD1, CLTC, NFKBIA, EZH1, EIF4A2, CHML, CRIP1, DSG2, LY6G6C, CXCL12, SLC20A1, DNAJB1, BCAR1, PPIL1, CACNA2D3, RAB5B, YWHAG, MNX1, RANGRF, ACTB, GPR135,
ZWINT, OCLN, ARHGAP12, TMEM109, DCAF12, DCUN1D3, NMUR1, IGF2, CRTAP, CAMK2N1, SNX10, CACNB1, ARRDC2, IRX5, KIAA1191, TMEM50A, SCO1, FN1, YPEL3, NBL1, ATRAID, KDM5B, KLC4, TRIB3, TMEM63A,
PHLDA2, RAB8A, MYL12A, MISP, SLC30A2, HYAL3, RTEL1, IL6ST, HRC, TAGLN2, ZNF428, ZNF175, MGA, ACTG1, MAX, HSPB8, SF3A2, LEPROT, GATA3, CLDN7, RPS29, RAF1, NUSAP1, SOX30, SACK1E,
SH3BP1, PARP14, EMP1, TMEM125, GPX1, ST14, PLCB3, DPAGT1, PDIA5, HAND1, CNOT7, DUSP6, MSH5, ACADS, B3GNT9, NDUFB4, RPL8, ADPRM, AQP5, DCLK2, CKS1B, ANKRD37, PIP5K1C, ARTN, C9orf43,
H4C4, EVX1, POLR3B, H4C12, PMVK, TRUB2, KCNS3, CCNL1, TXN, FBXO15, PLBD1, DST, CAD, NGFR, AHNAK, BIRC6, MUS81, PAK6, RNF207, ATG14, TMEM230, PGAP6, ATP1B1, ANLN, ARL4C,
USP10, RAB5IF, LEFTY2, MAP2K7, PPP1R14D, ATF2, MYC, FLAD1, RDH5, SLC44A2, PPIL3, H2BC7, CC2D1B, H2AC8, TUBB3, RPL19, ARV1, PPP1R15B, OAS2, CSNK1G2, RPP25, CALR, RSPH3, ZNF260, SLCO4A1,
RPAP1, RPL21, EWSR1, TRIM35, THUMPD1, VPS4B, ZNF205, TM4SF5, HSPA2, SOCS2, ZNHIT1, PTCH2, ARID3A, GIPC1, WEE1, UNC13A, SPMAP1, DRAM2, SEC14L1, TRMT61A, RAB3C, DSTN, RICTOR, NPEPPS, PIDD1,
SLC4A2, SCD5, ZFTA, STEAP3, UBQLN1, LFNG, ITGB3BP, SMCR8, NFATC4, NUP43, TMOD3, ENPP4, SP1, DCAF10, HOOK2, PPP1R9B, ANKRD53, CD38, NOL12, ZNF76, NPTXR, HINT1, MACROD1, FAF1, SLC2A3,
NPC2, CXCL14, SLC1A4, RBKS, TBX2, TFAP2A, PDLIM5, OLIG2, TRIL, NDN, TBX3, TYW5, RPS11, ACKR3, IRAK3, CCDC77, RALB, SPRYD3, CHCHD10, DYNC2I2, ZNF408, AGFG1, CENPH, POU2F1, PLEKHF2,
MRPS12, IQGAP1, KYAT3, SDF2L1, NEURL1, CDKN1A, ADAM19, ADGRG1, CPSF4L, SYT14, TRIM44, SEMA6B, LY75, UPP1, PHLDB1, NAA80, CDC37L1, PDXK, SOX15, PTPN12, LYRM1, UBLCP1, BRD8, HNRNPH1, FOSL1,
MDK, SPP1, DNPEP, CA5A, CALHM2, MPLKIP, L1CAM, ACBD4, RAX, MSN, MTSS1, MAPK6, RND2, RGS20, TOP3A, AARS1, KCNH3, SKIDA1, COX5A, PDIK1L, BRD9, RLIM, CHRNB4, PRDX4, NLRX1,
RNF151, ELP1, FBXO31, TJP2, SLC30A1, CD82, NFATC3, NEFL, INPP5K, AACS, KLF4, EOGT, ARHGAP39, NNAT, CTSW, ALAD, ADAMTS4, CLIC1, CBX4, C8orf58, H2BC15, RYBP, GNA11, NDE1, TRMT112,
SOX13, TBXT, ZFP42, ACOT7, UBALD2, LMBR1L, KIF1C, PLIN3, SLC39A4, TUBA3C, RABIF, H1-1, UTP4, ADGRE5, WNT1, PAK4, KATNAL1, PSPH, MCRS1, GNPDA1, PPP2R3C, HSPA1B, MAFB, ETNK2, B3GNT5,
TUBB, EPHA2, NDRG2, CDIN1, HOXA13, PDE6A, ICAM1, MZF1, PPP2R5B, SLC1A1, FAM219B, PRDX2, PLEK2, TBC1D13, AKAP1, MTFR1, HDLBP, LMAN2L, SFXN3, RCC1, GRPEL2, PTPN14, ANAPC2, SMIM3, TIPRL,
TBX6, PGLS, POFUT2, TMC8, TBC1D9, NELFB, ZMYND15, MAP1B, IRF6, SERPINB5, COQ10B, RALBP1, H2AC7, GPRC5A, SETD5, GNGT2, E2F4, GAK, GRTP1, S1PR2, MYOZ1, SPATA7, IGSF21, SH3GL1, LEFTY1,
ZNRF1, SULF2, SNAPC3, ALS2, TFCP2L1, AFMID, ZBTB7A, SLCO4C1, LGI4, SLX1B, GSG1, PANX1, CRKL, CHD9, PLAC9, TACC3, F2RL1, IGFBP5, TPPP3, CRIPTO, NDUFAF3, CAPN10, DENND2C, PLPPR1, CTTNBP2NL,
SP5, PCGF1, TUFT1, TRIP13, RIPK3, WRAP53, STX8, TIGAR, INCENP, PFN1, H2AC6, RANGAP1, ZIC2, CIAO2A, NCK2, ABCC5, THOC1, TEX36, GABBR1, BMP8A, PPL, H1-2, C9orf152, SPATS1, SLBP,
HTRA1, CNTNAP1, IMP4, VASP, KCNH8, MREG, TULP4, GFPT2, FGF18, CRYZL1, DNAJC28, MLLT6, KIAA0753, CDX1, TONSL, CCR6, TOB2, FSCN1, KRABD3, RHEBL1, SFN, PINX1, GMFG, ARMC6, NRM,
RASSF1, ZFYVE16, TSEN34, ERP44, IFRD1, ATN1, EPCIP, H2AC14, ANGEL2, BRIP1, SASH3, HOXA9, NAIF1, THRAP3, KLF2, ADM, NPDC1, PPM1L, NAE1, SAMM50, CDCA7, SGO1, GPC1, KLF16, KCTD9,
UHRF1, TP53, ACIN1, ARL4D, ALG9, ZC3H7A, POU4F2, PARP6, CBX3, CCT4, FBXO39, SET, ANAPC11, HOXC6, DHODH, PADI2, MAN1B1, PYGO2, RTN1, SDR9C7, CRPPA, EEF1A1, SHROOM3, VSTM5, WNT8A,
SGCB, CPPED1, SPRED2, GPD2, IRGQ, EEF2K, TUBB2B, METTL24, RET, CNGA1, COPS5, ATG2A, LRRC75B, GDF15, POU5F1, GDPD5, DYNLT4, PPOX, ATF7IP, TLE6, KIFC3, CFL1, RPLP2, FAM124B, FMNL1,
CALM3, SKA2, FXYD7, PDE8A, SOS1, IMPDH1, CIMAP1B, ZCCHC14, KIF9, RAC3, RBBP5, TRIP4, KRT85, SOX2, PHETA1, KLF11, B3GNT4, HYPK, UHMK1, CERS4, SLC25A4, RNF38, MNAT1, PRELID2, CD164,
CYGB, PEF1, COG1, IL36R, MMP11, LASP1, ARHGEF10, MYBL1, KIF5A, STK35, USP8, UCK2, FAAH, MFN2, TMEFF2, MNT, CCDC38, MARS1, GJB4, NEK7, IFNAR2, CMTM3, IFITM1, FMC1, ARHGAP45,
HOPX, JPT1, HDAC5, RPS2, SALL4, HOXA7, TTL, NUDT21, B3GNT7, EIF2A, MYBPH, LAMC2, RPL18, PHC1, NR2C2AP, PRDX5, TMEM51, SIGMAR1, HOXC5, GJB5, TEDC1, AKAP12, DNAJB3P, TPR, PTGFRN,
NOTCH4, MTARC2, RNMT, CDK5RAP2, LSM2, RHBDD3, SLC25A40, SMAD7, MOSPD3, LURAP1L, FEV, RTN3, CFC1, MCL1, CNPPD1, CASQ2, TBL1XR1, FBXL19, CCDC83, LGALS3, CCP110, SAMD4B, PCMT1, ALYREF, CCDC141,
HOXC12, HS6ST1, CYP27B1, SYNGR3, ZNF566, BCL3, REST, SOX12, GSTM1, GRHL3, SACM1L, SLC12A7, PLEKHH3, NFYC, CYP4F22, CEPT1, CHL1, TFAP2C, EZR, MIMS1, TFB2M, TXNRD2, USP3, TLN1, ADA,
ESRP1, ARHGAP1, SLC25A5, SUSD2, EFEMP2, SOD2, B3GNT2, ELL, CA7, GIPC2, CSTB, TMEM50B, LRRC59, ARHGAP22, NCOR2, METTL4, TMEM168, ACCS, GRSF1, GTPBP6, DDX19B, MOV10, TXNDC17, DOCK1, MGST3,
CTDSP1, ZNHIT2, KLK1, MRPL13

Study: PMID:18358816
